Organism: Homo sapiens
Source: DoRothEA, low-confidence levels D and E
Confidence scale: A (highest, curated) to E (lowest, predicted from motifs or co-expression)

Confidence E, negative mode of regulation (415):
PWP1, CXCL14, SPEG, SHE, FLCN, PC, TIMM13, GGT6, KLB, FAM117A, RSPRY1, GYS2, PPCS, SCPEP1, ACVRL1, ABCD2, FABP4, CHKA, CIDEC, PDGFB, LILRB5, ADRB1, SCD, RGL1, HIF3A,
GAS2L2, MKNK1, CLDN2, IRX6, CIMIP2B, ALDH1L1, C3, SLC35F6, PICALM, PNPLA3, DUSP1, CTIF, PRRT4, GNPTG, SDF4, AACS, HEBP2, CRB3, G0S2, STX4, PLIN5, RNF220, ZNF335, LGALS12, GFPT2,
MLPH, B4GALNT3, HPS5, LATS2, HCAR2, WASHC2A, RDH5, SUB1, ENOSF1, ATP6V1H, PHLDB1, SCNN1A, WASHC2C, THAP8, CPLX1, SLC29A2, CYTH3, SLC25A1, SEMA4C, RIMOC1, DNAJC16, MARCHF8, ZNF227, LTAP1, RCAN3,
CBS, GNAI3, ZNF630, NNAT, WDR81, USP28, HACD2, PLAAT5, KLHL31, TF, TSNARE1, SLC19A3, ZMYND12, CAPN12, EFHB, CYB5A, GPT, MELTF, CD34, SLC66A1LP, PPP1R1A, ACAA2, BOK, UQCC6, MCOLN1,
GABRE, MRO, TMEM150A, SLC7A6, APBB1IP, ASPA, PLD3, PNPLA2, CEBPA, SAE1, TZMP1, FMR1, SLPI, EME1, GPX3, PLIN4, CDH20, YKT6, PARVB, CES3, MPST, OPLAH, YBX2, FUT1, LPL,
NDRG4, KDM4C, FZD4, TMEM88, AIFM3, FADS3, C1QTNF1, LEP, FAAH, SLC29A4, ADHFE1, SSC4D, HOXC5, PTPRS, FOXN4, KCNU1, ASPG, COQ4, COX14, RETSAT, UBAP2, GNB2, CD38, RBP4, PLD6,
SYNE3, RAB5A, ABCC2, IQSEC3, HOOK2, OSGEP, CLN3, ANGPTL8, PIAS4, ACTMAP, RHNO1, ME3, CAMK1, CPAMD8, MRPL27, TOM1L2, PHF3, TSR3, ARPC5, MTARC1, RIC1, SPRED3, LIPE, RGL3, TULP3,
C19orf47, TMEM74B, CYP4B1, TMEM37, BEST1, FER1L5, CLCN5, CCAR1, DENND6A, TMEM145, FDX2, PIP4K2C, CAMP, LRAT, DUSP4, HOGA1, MRAS, DRC3, SAA1, ADIPOQ, LZTS2, NUDCD3, ALPK3, GNS, UQCRC2,
MARF1, ATP6V1A, THRSP, TERB1, NTHL1, MICOS13, BAX, CHAF1A, SGK2, CELF6, ACADL, LVRN, PFKFB1, WDR62, DUOXA1, UBAP2L, SMS, PCOLCE2, TP53I13, GPBAR1, DHPS, CDKL3, PTBP1, PLA2G2A, OGDHL,
STBD1, LCN12, TRARG1, SLC25A18, TMC6, HDAC5, ST3GAL5, TMEM132C, ACSS2, TAF6L, ALG1, AFF4, FOXM1, CD248, GPD1, BANK1, ELMOD3, MROH1, PCK2, TSC2, KCNIP2, FAH, SHMT1, GPT2, RASSF2,
TADA1, COMMD4, AQP7, VWDE, SLC2A4, HPN, ARFGEF2, ATP1A2, BMP1, ILF3, GPAM, SLC61A1, S100B, FRMD4A, ZNF117, GLYAT, BNC1, AGPAT2, PSME3IP1, MTM1, PCYT2, WDR93, CECR2, MESP1, AGTRAP,
RASL10B, LYPD1, USP32, ASPNAT, DGAT2, HAPSTR1, ZNF789, PLIN1, WNT11, CORO6, F3, GRK3, SUPT16H, GLYCTK, SUPV3L1, NR1H3, SLC7A10, ELANE, HACL2, UBE2B, ABHD15, CIDEA, PET117, COQ8A, SLC25A34,
CCNT1, NAA50, UBE4B, DVL2, TIMP4, NQO2, ARHGEF16, SREK1, SLC13A3, ABCA9, IRAK3, RIPOR3, IGFBP6, HEPACAM, PLEKHH1, AZGP1, HSF4, CHIC1, USP9X, TDG, CACNA2D4, STAT5A, AIFM2, ZNF292, PDE8B,
CCDC69, TOM1, GCGR, TP53I11, RNF157, GYG2, SIRT1, C19orf12, HEXA, ZNF84, PLEKHG6, TSKU, MRLN, SLC25A10, PRKAR2B, TNPO2, MRAP, RASSF4, WASF3, SRCIN1, SCRN2, RRAGB, PCK1, FYB2, SPOCD1,
C2, ADRA1A, PPARG, QTRT1, ACACB, TRIM55, MAPK3, USHBP1, CHRD, CFD, ELOVL3, CNTFR, CLEC4G, GTF2H1, EIF4B, MORC2, PPP1R13L, ACVR1C, RC3H2, CBFA2T3, FCN2, FASN, RANBP3, ITGA7, MGST1,
AOC3, KAT5, BLOC1S1, CDHR5, TNS2, SNRPA, C14orf180, DGAT1, PTH1R, TMEM258, PLAAT3, EPB42, FABP9, ACSL1, TRUB2, PRAP1, RELB, SGO1, MFAP5, SPX, SULT1A2, FNDC3A, DCTN4, MED28, NPY1R,
ZNF512, CDO1, PKN1, HSPB7, ACADS, TMEM52, AP3B2, APEX1, CSTB, NPR1, CBX6, SLC36A1, CALB2, LAMP1, PDE3B

Confidence E, positive mode of regulation (1):
- TXNIP (thioredoxin interacting protein)

Transcription factor: MLXIPL (MLX interacting protein like)
